TG(24:1(15Z)/20:0/20:4(5Z,8Z,11Z,14Z))
Homo sapiens, Harmonizome dataset HMDB Metabolites of Enzymes

Link: http://www.hmdb.ca/metabolites/HMDB51986
Set type: metabolite
Association: protein-metabolite associations by manual literature curation
Measurement: association by literature curation

Genes (34):
PNPLA3, MOGAT3, APOE, PNPLA4, CD36, CPT2, DGAT2, LIPG, CES1, LIPF, CPT1A, LIPC, P4HB, PNLIPRP2, APOA5, PNLIP, CPT1B, MTTP, APOA4, APOA1, MGLL, CEL, LIPE, DGAT1, APOB,
MOGAT2, PLB1, APOC3, SLC27A1, MOGAT1, PNLIPRP1, LIPA, LPL, CETP
